Organism: Gallus gallus
Source: Gene Ontology annotations
Aspect: molecular function
Evidence codes: IEA electronic annotation

Genes annotated directly (2):
- PUS1 (pseudouridylate synthase 1): enables, IEA
- PUSL1 (pseudouridylate synthase-like 1): enables, IEA

GO term: tRNA pseudouridine(38-40) synthase activity
Catalysis of the reaction: uridine(38/39/40) in tRNA = pseudouridine(38/39/40) in tRNA. Modifies uridine(38), uridine(39) and/or uridine(40) in tRNA.
Identifier: GO:0160147
Synonyms: PSUI activity; tRNA pseudouridylate synthase
Parent terms: is a tRNA pseudouridine synthase activity
